# dynactin complex

Organism: Candida parapsilosis CDC317
Source: Gene Ontology annotations
Aspect: cellular component
Evidence codes: IEA electronic annotation

A 20S multiprotein assembly of total mass about 1.2 MDa that activates dynein-based activity in vivo. A large structural component of the complex is an actin-like 40 nm filament composed of actin-related protein, to which other components attach.

Genes annotated directly (1):
- CPAR2_806610 (uncharacterized protein): part of, IEA

Identifier: GO:0005869
Parent terms: is a microtubule associated complex; part of actin cytoskeleton
